# orofaciodigital syndrome IX

Organism: Homo sapiens
Source: Rat Genome Database disease ontology annotations
Evidence codes: IAGP association of genotype and phenotype

An orofaciodigital syndrome that is characterized by highly arched palate with bifid tongue, harmartomatous tongue, hypertelorism, telecanthus, strabismus, bifid nasal tip, short stature, bifid halluces, forked metatarsal, polydactyly, mild intellectual deficit and specific retinal abnormalities, and has material basis in autosomal recessive inheritance.

Genes annotated directly (2):
- SCLT1 (sodium channel and clathrin linker 1): IAGP from ClinVar
- TBC1D32 (TBC1 domain family member 32): IAGP from ClinVar; IAGP from OMIM; IAGP from ClinVar PMID:17576681; 1 more

Identifier: DOID:0060382
Synonyms: OFD9; OFDS IX; oral-facial-digital syndrome 9; oral facial digital syndrome, type IX; oral-facial-digital syndrome with retinal abnormalities; orofaciodigital syndrome 9
Parent terms: is a autosomal recessive disease; is a orofaciodigital syndrome; is a Genetic Skin Diseases
